# GO0007059 chromosome segregation

Organism: Homo sapiens
Source: miEAA, miRWalk GO mature

microRNAs (98):
- hsa-let-7a-5p
- hsa-let-7b-5p
- hsa-let-7e-5p
- hsa-miR-1-3p
- hsa-miR-101-3p
- hsa-miR-103a-3p
- hsa-miR-106a-5p
- hsa-miR-106b-5p
- hsa-miR-10a-5p
- hsa-miR-10b-5p
- hsa-miR-1180-3p
- hsa-miR-122-5p
- hsa-miR-1226-3p
- hsa-miR-1229-3p
- hsa-miR-124-3p
- hsa-miR-125a-5p
- hsa-miR-125b-5p
- hsa-miR-1260b
- hsa-miR-128-3p
- hsa-miR-1301-3p
- hsa-miR-1307-3p
- hsa-miR-130b-3p
- hsa-miR-130b-5p
- hsa-miR-142-3p
- hsa-miR-146a-5p
- hsa-miR-148b-3p
- hsa-miR-149-5p
- hsa-miR-155-5p
- hsa-miR-15a-5p
- hsa-miR-16-5p
- hsa-miR-17-5p
- hsa-miR-181a-5p
- hsa-miR-186-5p
- hsa-miR-188-5p
- hsa-miR-18a-3p
- hsa-miR-191-5p
- hsa-miR-192-5p
- hsa-miR-193b-3p
- hsa-miR-196a-5p
- hsa-miR-196b-5p
- hsa-miR-19b-3p
- hsa-miR-200c-3p
- hsa-miR-203a-3p
- hsa-miR-20a-5p
- hsa-miR-21-5p
- hsa-miR-2110
- hsa-miR-212-3p
- hsa-miR-215-5p
- hsa-miR-218-5p
- hsa-miR-221-3p
- hsa-miR-222-3p
- hsa-miR-24-3p
- hsa-miR-25-3p
- hsa-miR-26a-5p
- hsa-miR-26b-5p
- hsa-miR-27b-3p
- hsa-miR-29c-3p
- hsa-miR-30a-5p
- hsa-miR-30b-5p
- hsa-miR-30c-5p
- hsa-miR-30e-5p
- hsa-miR-3198
- hsa-miR-32-5p
- hsa-miR-320a-3p
- hsa-miR-324-3p
- hsa-miR-324-5p
- hsa-miR-328-3p
- hsa-miR-330-3p
- hsa-miR-331-3p
- hsa-miR-335-5p
- hsa-miR-34a-5p
- hsa-miR-361-5p
- hsa-miR-373-3p
- hsa-miR-375-3p
- hsa-miR-421
- hsa-miR-423-3p
- hsa-miR-425-5p
- hsa-miR-450a-1-3p
- hsa-miR-455-3p
- hsa-miR-484
- hsa-miR-505-5p
- hsa-miR-542-3p
- hsa-miR-615-3p
- hsa-miR-629-3p
- hsa-miR-652-3p
- hsa-miR-671-5p
- hsa-miR-7-5p
- hsa-miR-708-5p
- hsa-miR-769-5p
- hsa-miR-877-3p
- hsa-miR-877-5p
- hsa-miR-92a-3p
- hsa-miR-92b-3p
- hsa-miR-93-3p
- hsa-miR-93-5p
- hsa-miR-941
- hsa-miR-99a-5p
- hsa-miR-99b-3p
